GO term: cellular response to amino acid stimulus
Species: Escherichia coli K-12
Database: Gene Ontology annotations
Description: Any process that results in a change in state or activity of a cell (in terms of movement, secretion, enzyme production, gene expression, etc.) as a result of an amino acid stimulus. An amino acid is a carboxylic acids containing one or more amino groups.
Identifier: GO:0071230
Synonyms: cellular response to amino acid
Parent terms: is a response to amino acid; is a cellular response to acid chemical
Aspect: biological process
Evidence codes: IEP expression pattern; IMP mutant phenotype

Genes annotated directly (3):
- tsr (methyl-accepting chemotaxis protein Tsr): involved in, IMP PMID:18931127
- yjeH (L-methionine/branched chain amino acid exporter): acts upstream of or within, IEP PMID:26319875
- tar (methyl-accepting chemotaxis protein Tar): involved in, IMP PMID:18931127
